SCN4A
Homo sapiens, Harmonizome dataset Pathway Commons Protein-Protein Interactions

sodium channel, voltage gated, type IV alpha subunit. Voltage-gated sodium channels are transmembrane glycoprotein complexes composed of a large alpha subunit with 24 transmembrane domains and one or more regulatory beta subunits. They are responsible for the generation and propagation of action potentials in neurons and muscle. This gene encodes one member of the sodium channel alpha subunit gene family. It is expressed in skeletal muscle, and mutations in this gene have been linked to several myotonia and periodic paralysis disorders. [provided by RefSeq, Jul 2008] (NCBI Entrez Gene Database, 6329)

Link: http://www.ncbi.nlm.nih.gov/gene/6329
Set type: interacting protein
Association: protein-protein associations from low-throughput or high-throughput protein-protein interaction data
Measurement: association by data aggregation

Genes (10):
CALM1, DLG1, DLG2, DLG3, ERBIN, NHERF1, PATJ, SNTA1, SNTB1, SNTB2
